# SMARCB1 (SWI/SNF related BAF chromatin remodeling complex subunit B1) (part 6 of 7)

Organism: Homo sapiens
Source: GTRD 20.06
Method: at least one ChIP-seq meta-cluster of the factor in the promoter, -1000 to +100 bp from the transcription start site

Bound genes, continued:
RN7SL653P, ZNF408, PSMB8-AS1, WASL, ENSG00000280129, ENSG00000228737, POU6F2, JMJD8, MT-TT, AL161772.1, DBT, BNC1, FLNC, TENT4A, EFNA4, ABCA4, ENSG00000259251, NOP14, ARPC4, ATP2B4, MTUS2, ERBB4, ENSG00000253669, MDFIC, AP003419.3,
AP005432.2, GFRA2, ENSG00000262708, GLRX3P1, RARS2, LRP6, MAP3K7CL, PIK3CD-AS2, CCL3L3, TPGS1, ZNF324B, PLPP5, TRAJ50, ENSG00000256950, KIAA1549, PARD6G-AS1, MPC1, SAMD5, AP006219.1, DELE1, PIN1-DT, AC111149.2, SPECC1L, ZBTB18, LRRC41,
RELL2, ENSG00000124593, LIN7A, ENSG00000251675, GSDME, STT3B, TYW1B, CPLX2, MAP3K2, RGS4, AGBL5, RLIG1, ZNF565, ENSG00000236068, ENSG00000272617, PLCXD1, PSMD2, RADX, CENPT, RPL9, PFKFB2, LNCTAM34A, ENSG00000235058, USP20, EXOSC7,
PUDP, WWC1, LINC02112, AL139161.1, ZFYVE26, DCAF4, CSTF2T, AC128687.2, TMEM39B, WHR1, PROCA1, APRT, RNU12, MAST1, PRMT2IP, PPP1R14B, KLHDC7A, ZNF254, ENSG00000236816, SIGLEC15, NUAK2, C1orf167, DMD, ENSG00000264057, GOT2,
ITM2C, SLC39A7, CSNK1G3, LINC01108, ENSG00000225742, THOC3, CTDSP2, PMS2P4, ZNF395, RNF7, BRINP2, NSRP1, NDUFA6, CLSTN3, LAMTOR3, POLL, MED28-DT, ADISSP, LINC02644, GAA, KLHDC2, ENSG00000269590, ZNF28, AC074212.1, PTCSC2,
ENSG00000229970, IMPDH1, BCAR3, FAM133GP, CRISPLD1, AL391497.1, CHD6, USP46, KIF27, TOLLIP, PTPRK, C9orf43, SPAG9, ARHGAP29, AC122136.1, CRYL1, KLHL12, ENSG00000188365, RHOA, CENPN, DHFR, SOD2, ENSG00000272562, RN7SKP57, LINC02941,
DYRK3, MTDH, BSN-DT, RASSF2, LUZP1, MED19, PPP1R13B, PIDD1, KLHL5, STIMATE, LINC00863, SMIM26, ATG9B, MEPCE, LAMTOR1, TMLHE, ENSG00000233858, NOC2LP1, ENSG00000279126, VRTN, ENSG00000263958, IL6ST-DT, SST, LPAR5, RBL2,
MYO10, AC018521.3, RPS9, SMIM35, DEPDC1B, ENSG00000219993, Z82244.2, DCUN1D1, SLF2, EWSAT1, AC097461.1, LAMA4, GZMK, PDCD2, ENSG00000215067, OSGEPL1-AS1, RAC3, GTF2A2, CCDC194, AL357140.2, FAM241B, ZNF784, AC004492.1, GORASP2, PSMB7,
NUP43, BRD3OS, FURIN, TCOF1, ZFX, DOK1, AC004241.4, ENSG00000265451, MIDEAS, LOC100419318, ENSG00000215156, GAR1-DT, PACSIN1, FGF23, ENSG00000226659, C18orf32, LRIG2, ENSG00000262810, ENSG00000279068, TFAP4, FLNB, CCNJ, ZNF576, POPDC1, ABCF1,
GSDMA, TM4SF1-AS1, SYCE3, GNA13, MAGI3, MPP2, AL359182.1, NNMT, CUL7, KCNN1, OTX2-AS1, SMG1P1, AKAP2, COX7A2, HIF1A-AS3, SMPD2, ZNF561-AS1, RAD51, DAZAP2, AC097639.1, LONP2, SNORD114-1, GLYATL1, CPAMD8, RIOK2,
ESAM-AS1, IGKV2-36, ODAD1, TIMM8B, ENSG00000269516, GFM2, AC012501.2, TMEM74, NSMCE4A, ANAPC11, ENSG00000262001, DYRK3-AS1, PLAAT3, RAB31, AL135910.1, PRDX4, ENSG00000256221, TMEM38B, ENSG00000234193, TMEM130, HEXIM2-AS2, ENSG00000225442, RWDD4, TDRP, DNAJC27,
AL669970.2, SNORD60, CHAMP1, ENSG00000249069, IARS1, DNMBP, SPEG, ARL11, VPS45, ENSG00000279836, SLC35D4, TP53I13, CLK1, TIMM21, RNF180, OR51M1, ENSG00000197912, CCDC63, ACACB, ENSG00000271335, BCAR4, ZNF33B, ARHGEF2, ENSG00000261029, SUV39H2,
RASD1, MAP3K11, MALSU1, SMOC1, TIGIT, ENSG00000250538, MIR17HG, NSMCE1-DT, NAA80, GPALPP1, LINC01128, RGL3, CISD3, FBXO9, RUBCNL, RAB18, MTFR1L, AC092159.3, PATL1, B4GALT7, AC040934.1, FHIT, ENSG00000203706, ENSG00000244513, B3GNT4,
CDK9, RNA5SP89, ATPSCKMT, MDK, PPAN-P2RY11, DMAP1, SH2B2, HNRNPL, ENSG00000256861, BIVM, ENSG00000258104, MACC1, ALDH5A1, MIR759, MIR5696, TFAP2E, NUDT19, POLG-DT, ENSG00000244153, INO80B-WBP1, SP3, ENSG00000253258, AQP7, GPNMB, ENSG00000224063,
DNAJB2, RNF145, SLC2A5, RNA5SP152, H4C13, MBIP, NID2, ENSG00000130703, ENSG00000004866, FBXO41, ITPK1, RBMX2P1, NOTUM, KIAA1614, RAP1B, SPRING1, DOHH, ENSG00000236658, DENND5A, TYRO3, TMEFF1, NME9, RPAP1, Z97653.1, ENSG00000111850,
COA3, DMAC2L, HMOX1, ARID5B, SH3BP2, ATP2B2, SGF29, DGKQ, TOP6BL, NME4, ENSG00000250815, SMYD1, AC005256.1, C6orf141, MACIR, ENSG00000270982, IGF2BP2-AS1, PRDM11, GATAD2A, AC254629.1, VPS36, RAD51-AS1, DNAH14, MIR4435-2, ABR,
SNX11, CAND2, ZMYND12, PCMTD2, SHISA5, GALM, LINC00706, ENSG00000260093, VEGFC, MRPL2, RWDD3-DT, AC017083.1, ASPHD2, AL139035.1, ENSG00000234207, CAPN13, RCBTB2, CLK4, FBXL2, LUC7L2, ENSG00000255663, ENSG00000256913, ENSG00000249755, HARBI1, FAM240B,
ENSG00000241990, ENSG00000240429, HNRNPLL, TSPAN14, FAM222A-AS1, ENSG00000248538, NUDT10, MIR22HG, TMEM163, SOS2, PHLDB2, OSR2, PGR, TNRC6B, SLC35A3, NCOA3, ENSG00000224647, IGFBP3, COMTD1, MATN3, GOLGA3, AL357500.1, COL9A3, SACK1G, AL008718.2,
ECT2, MMD, EHBP1, SPCS1, PYGM, CDCA4, SH3BP4, ENSG00000232202, PDZRN3, C8orf48, RAB11FIP4, PRAME, AHDC1, RN7SKP122, ENSG00000276805, ENSG00000277653, PTPRN2, HERC6, HSDL1, C8orf58, ENSG00000230521, ENSG00000272853, TGIF1, STARD6, PNPLA1,
NUSAP1, ENSG00000250222, DAZL, B9D2, GNA15-DT, PLEKHH2, RP9, GUSBP1, RPS29P20, ENSG00000225138, FBXL19, LINC02747, KRABD2, TNFSF12-TNFSF13, LINC02985, KIAA0930, MIR3120, ENSG00000224418, SLC43A2, HIVEP3, RIIAD1, ZNF786, ENSG00000255439, ENSG00000262099, MCAT,
POLR3D, AMDHD1, ENSG00000234177, ACTA2-AS1, CAMSAP1, COX17, LOC100287290, VASH2, OTULIN, ENSG00000245322, RNASEH1-DT, ARL4A, STARD4-AS1, NMNAT3, RPL13P5, OTUD4, SYT13, BST1, PPP4R4, GON4L, AC018653.3, MCTP1, RASSF5, PLXDC1, DANT2,
AC099541.1, KDM3A, OTULIN-DT, WDR53, LTBP1, PPP2R3C, AC130710.1, NRK, MARCHF9, TCAF1, G6PC3, SLC4A8, APCDD1L, LZTS2, ENSG00000233491, THOP1, SUGT1P1, ENSG00000277694, NR2E3, STX5, PRUNE1, ABHD14B, Z94721.1, USP25, COL4A2-AS1,
CHIC2, ENSG00000105793, SNX10, AL354919.2, GART, ZKSCAN1, ADGRA3P1, VGLL3, ENSG00000259132, CAMTA2, KLF6, APOBEC3B-AS1, SLURP1, ENSG00000274500, PREPL, SPIDR, PLCXD2, ARPIN-AP3S2, FAM234B, NDUFV3, CLDN7, LOC105370921, ANO4, ENSG00000179038, CA2,
FRMD3, TYW1, AHRR, RN7SKP235, C19orf48P, SERF2, PRKACA, MIR4746, HLA-DMA, EP400, SBNO2, ECI2-DT, PFDN6, CCT8, MRPS26, ALKAL1, PIGA, ENSG00000234688, AC079385.3, PMP22, ITGBL1, PLOD1, NFIB-AS1, EFHB, RAB11FIP5,
LINC01586, AC026458.2, ENSG00000252139, RPL22L1, POGZ, HRCT1, RASSF7, CREBZF, EDRF1, ENSG00000255730, R3HDM4, ETFB, KSR2, ENSG00000259060, SSH3, MC5R, DDIT3, LHX1, DMC1, LINC02932, MBTD1, ARMC10, AC084018.1, RN7SL78P, ENSG00000246889,
AC125603.1, UBL7, GIRGL, ENSG00000269473, INIP, MROH8, AL137026.1, ING2, RDH12, GPM6A, BRWD1, COXFA4, WDCP, LOC102724087, ADH7, HNRNPUL2, AC125494.1, PPP1R9B, AC005972.3, KCTD21, DPH6, RBMS2, LIPT1, BDKRB2, RPL31P24,
FAAH, NAA25, TPM4, TFPI, AL360012.1, TMEM9B, CCDC124, LINC02722, AC245052.1, AL031710.2, ENSG00000259287, DHRS4L2, AC015712.7, TOM1L2, NR2F1, ZDHHC8, PPP6R1, ADCK5, CIRBP, NTRK2, ENSG00000233723, LINC01149, MIR6763, SYNRG, TM2D1,
ECE2, ABCC10, ODR4, MIR4492, PEPD, LOC124909425, CNTRL, SLC12A5-AS1, IFT38, ATMIN, OTUD3, LINC02863, ENSG00000179082, RIMS1, CDK18, RXYLT1, DPM1, H2BC8, PRKG2, FBXO34-AS1, MED16, UBAC2-AS1, EIF3M, CDK6, GLCCI1,
AC011468.5, ZNF274, LATS2, LINC00908, COPS2, LINC01738, HSD17B12, ENSG00000279901, RPS6KB2, KDM4A, ENSG00000258325, ENSG00000276141, TCP1, RIGI, RPSAP31, AD000671.3, PHACTR2, ENSG00000277427, SCARNA2, EIF3K, MIR378A, DYNC1I2, CUL4A, HFE, LOC100129434,
ENSG00000197536, ENSG00000277072, TFB1M, ST6GALNAC4, IFIT5, ANKUB1, RNASEH2B, AC016831.1, DMTF1-AS1, PYCR2, DCP1A, CREG1, ENSG00000256044, ATXN7L2, CIMAP1C, VMA21, ENSG00000231468, PHKA2, ITFG1, ZNF180, ENSG00000223774, HOXD8, GZF1, MED27, CMKLR2,
COL9A1, LOC100420680, AC074099.1, CCNI2, ANTXR2, MAPT-IT1, TMEM147, IRF2BP1, LINC02620, PTPRS, ENSG00000227775, DNAJC6, RNF168, RNU5D-1, ZNF746, SLC27A1, ADPGK, ELK4, ENSG00000255105, SNRK, ADAM1B, ENSG00000236352, TRMT1L, AC103724.3, PLCL2,
GRK6, AC119427.1, MCU, ARPP21, MIR132, SMTN, SH3GLB2, CCDC57, SAP30L, LOC101929609, TPM3P9, POM121L2, ATAD3A, ENSG00000227398, FABP5P3, C1orf52, MTARC2, HAUS1, DLL1, SPTAN1, RSL1D1, ZBTB43, FBXW7, FAM169A, ATP8B3,
ZNF821, SLC2A4, TM9SF2, PTPN21, BMS1P4, RNU7-88P, SDHAF1, CTSO, RNU6-724P, FHIP1A-DT, RGS16, EIF3J-DT, PGRMC2, TOR4A, SKOR1-AS1, EGFR, ENSG00000170919, GSTO2, AC092435.1, ALYREF, ITGAL, CAMKK1, EMC3, NFKBIE, HSD17B4,
AC008080.3, IDI1, RNF32, AJ003147.2, TMEM182, CDC5L, UNC13A, ENSG00000230124, PIP4P1, SEC23A, MRRF, CYB5R4, PIGF, AC079336.1, ZNF182, TUBGCP3, ZRANB3, IL36RN, HMGA1, PPM1B, LOC124904917, ENSG00000255872, AL353771.1, DDI2, NDRG4,
USP44, BZW2, CYC1, ZNF592, UQCRH, TESMIN, PYGB, FSTL4, CUL4B, CD8A, SELENOM, ADD3-AS1, KCNH6, PRDX2, MIR1255A, C1orf50, PCCA, IL23A, RING1, DENND2C, RAPGEF6, ENSG00000266036, C1orf226, CCDC191, AL021878.2,
ENSG00000255432, GTSF1, CAPZA1, DAD1, ZBTB3, ZNF266, INHBE, ITPRID1, ENTPD2, PRPSAP2, ZCCHC24, MPHOSPH8, CFAP298, FBXO48, DDHD1, LOC153910, RGMB, ENSG00000228814, MIR374A, HERC1, APBA1, RNPC3, LONP1, MAP1LC3A, UBE2L3,
BOC, NREPP2, ENSG00000243024, AP2S1, UBE2N, RNU2-63P, SAR1A, SCOC, CCDC162P, ZNF263, ETFBKMT, LOC390332, AC124067.1, COL6A2, LOC100129554, COPS6, IL1RAP, MCUB, TENM4, SPTBN4, CCDC88B, ENSG00000258253, BANK1, ENSG00000269019, NHLRC2,
NUP50, AC012508.2, ENSG00000237879, XPO5, AP001160.3, NAPEPLD, HAUS4, MFHAS1, CTPS1, YPEL3-DT, ARHGAP10, ZFYVE27, RNF11, UNC13B, CRIPTO, YLPM1, ATG16L2, ENSG00000279164, LMNB1, RPL19P4, MAPK12, SLC35F6, STX16-NPEPL1, DACT1, ENSG00000281620,
PRELP, SMIM1, ENSG00000270149, CYB5R2, RFWD3, SUGT1P3, RNPC3-DT, VCP, E2F1, RNA5SP243, C4orf46, SSB, FER, RPS27, ENSG00000238123, HSD17B11, TH, ENSG00000225850, ENSG00000255326, SMIM15, NECAB3, FNBP1, STAG3L3, URB1, RIPOR3,
CREB1, ENSG00000254678, DNAJB5-DT, ZNF771, ENSG00000279629, ASTL, SLPI, ENSG00000283143, NELFCD, MAP4K5, SPDEF, AC026803.1, DHRS1, INPP5K, ZBTB11-AS1, PCNX2, MIR3190, CSNK1G2, ASB8, ESR1, PYGO2, ERMAP, ENSG00000255966, ENSG00000270876, FMO5,
UTP3, C20orf144, TEX26-AS2, TAF7, XIAP, KIFC2, MIR3928, MBD6, CD2BP2, LOC101927377, MT2A, TKT, PDIK1L, H2AZ2, TMEM187, FOXN4, ZNF30, S1PR2, LINC01217, LOC107984643, ZNF25-DT, CIC, ZZEF1, SMG7-AS1, PRMT3,
GLTP, HK1, FA2H, TIMM17A, MIR7976, TM7SF3, PNMT, GRK3-AS1, DYNLL2-DT, TP53TG5, VIM, PBX2, AL442128.2, IL17RA, PIGQ, CER1, DAPP1, PWWP2A, SLC38A6, RC3H1-DT, MRPL9, CNN3, COL25A1-DT, ARRDC3, ENSG00000254635,
ENSG00000206120, DEF8, MAML1, POLR3K, HRH3, SCARNA16, TTC39C-AS1, ENSG00000261553, MIPEP, IL7, WFDC3, MACROD2-IT1, ENSG00000255292, SIMC1, ENSG00000231547, CCT7, KDM7A-DT, SOCS6, EPS15, FLI1, LINC02958, AHCYL1, ENSG00000256843, DRAXIN, SMPD4BP,
EPB41L1, SLC60A2-DT, GATA3, GASK1B, ENSG00000259863, RNU6-277P, CASTOR1, KLF7, NECAP1, SLC12A6, C2orf42, PHACTR1, ST13, ENSG00000272679, DCAF12, ENSG00000271938, NDUFA1, CDC50A, LINC00667, MROH6, TRBJ2-7, RNVU1-19, KCNS2, ENSG00000239445, AP001412.1,
LINC02872, FAM111B, VEPH1, RPRD1A, NEPRO-AS1, YDJC, SYNJ2BP-COX16, ALG2, CDC42SE2, VPS52, FCF1, SAYSD1, RNU6-1034P, SLC16A13, LDLRAP1, DAAM2-AS1, ATP6V1G2-DDX39B, FAM8A1, LAMA3, CD55, RNU6-1039P, MLLT3, TRIM2, ENSG00000251015, RBM14,
IDO2, RDX, OSBPL7, SLC67A2, AC007834.1, DCAF1, USP27X, ZFTRAF1, PTK7, AC009041.1, ENSG00000235083, CENPX, SYCP2L, TACC1, MCPH1-DT, LINC01494, ENSG00000250247, CD46, LINC01410, MRPS31, PHKG2, AC022916.1, NWD1, RANBP1, CDKN2AIP,
GTF3C5, ARHGAP31, ACVR2A, SVIL-AS1, DDX17, TMA7, ENSG00000241907, ENSG00000256128, DOCK7-DT, AURKA, SEC1P, ENSG00000231294, SPART, C14orf119, ACAP2, KAT5, CCDC18, ZNF609, PARS2, GCH1, GRAMD2B, SMG1, AC092117.1, CEP170B, CDCA7L,
ZNF706, PLEKHD1, SH2D5, TNFRSF10B, RPA2, ZSCAN16-AS1, GK, POLK, ZNF143-AS1, ARRDC1-AS1, SMC5, AKAP3, CIAO1, USP3, HOXA7, ENSG00000120709, RGS2, MLXIP, ZC3H3, ACP6, TRAJ61, THRAP3, SAMD14, ACOT9, AC074044.1,
CTSH, MOK, SETD2, ENSG00000116957, SRSF11, ACAP1, KRTAP10-2, SSTR5-AS1, TMT1B, SEPTIN11, CROCCP3, CCDC24, ENSG00000235924, KBTBD11-AS1, PITX3, ROBO2, ENSG00000235010, LOC112268136, LOC124904634, CCDC110, MAEA, LINC02165, ENSG00000239911, C14orf132, PPP1R26-AS1,
MAPKAP1, TBX21, UBE2M, TBC1D2, SUZ12, OSTN-AS1, TCF19, ZNF211, KIAA1586, MITF, ZNF45, DNPH1, ATG12, ENSG00000235910, ABHD5, IFNGR1, RNF208, SPATA2L, TRIM6-TRIM34, PANK3, SPRY4, SBK2, LOC101926907, LOC105372424, MEF2D,
WAC, SLBP, RB1, RNY3P2, LRR1, MTRF1L, ATP2A2, SLC38A4, MICALL2, ENSG00000261303, CIRSR, MIR1288, MADD-AS1, COG7, SNRPF-DT, TRIM68, VPS26B, CDH12, ENSG00000259712, MOCS2-DT, PCDHB16, LOC102723324, GPR101, CNNM3, ABHD4,
AL135818.2, OASL, TLR3, MIR548C, COG4, LOC101927572, PNPLA8, AOAH, ZNF148, LRRC37A3, ANXA5, GATM, INSIG1, TMEM156, JTB, LIN52, DICER1-AS1, ANKH, LOC102723834, NUDT6, VTRNA1-3, ENSG00000217862, LINC00229, PXDC1, PMF1-BGLAP,
NSMCE2, CCR5AS, LRRC61, XRCC4, MIR3622B, DHX58, LSM12, PIH1D2, HAS2-AS1, PPT1, NPHP3-ACAD11, PLEKHF2, GATA6, RPL28, AC005262.2, CAPZB, PPP1R15A, SH3RF2, NRIP3, NOP56, ZNF623, ENTPD6, CLK3, SLC25A46, PNPLA2,
ZNF345, SARS2, ZNF512B, TRG-AS1, PDS5A, GHRHR, MARCHF3, ABHD14A, KLHL2, POLR3A, ABTB3, CLTA, ZBTB40, TAF5L, ARHGEF1, SETD4, AP001107.2, MIR148A, ZNF419, BASP1, AC002310.4, HIGD1AP13, ENSG00000235491, MMS19, ACADVL,
ELAC2, RGS9BP, TIMELESS, QTGAL, TTLL3, ETV1, MED15, PEX39, COQ5, IQANK1, ANP32AP1, LINC00513, PMF1, PI4KA, RIN3, ITPR1-DT, LOC101928924, LY6K, SLC68A1, CENPH, ENSG00000271538, SRGAP3, LINC03099, RNA5SP75, MIR1206,
CSMD2, PVR, SULT1A1, CHURC1-FNTB, TMEM91, JAK1, UROD, TRUB1, SAXO2, HNRNPR, SKI, USP40, HTT-AS, RPL36AL, RHNO1, GLIPR1L2, ENSG00000267047, AC096736.1, GGCT, LSG1, TMEM170A, NEURL3, C6orf120, AC073530.1, UBE4B,
CBR3, STK4-DT, PPM1K, ENSG00000266282, AL109945.1, AL691403.2, ALG6, ENSG00000224505, U2AF2, RHOU, BTN2A3P, RNF113A, LOC101927993, MIR4256, MLF1, XYLT1, DLX3, CCNB3, THAP11, CNTN2, MCTS1, UGGT1, PCNAP4, ZBTB22, TNNI3K,
CTSC, ENSG00000259349, ZNF511, HENMT1, ACOX3, ENSG00000257129, ZKSCAN3, REL-DT, SREBF2, ITLN2, ENSG00000279886, ATP1A1, AOX1, SON, EPHA5-AS1, TIMM13, HSPA1A, HIPK1-AS1, ENSG00000272663, MED21, ENSG00000250622, AL360268.2, CRACD, GREB1L, SPTB,
ARHGAP11B-DT, TRAV8-2, PDE4A, SENP3, TTI1, SMIM7, STARD3, EHMT1, CCR10, FRG1HP, SLC2A12, AC133550.3, THBS4, ENSG00000271888, EMP2, SNAPC5, HMGCS1, SBDS, PDCD4, AUNIP, RCCD1, NDC80, ANKRD13A, GRK3, TENT5C-DT,
GSPT2, CLK2, PCDHB3, PMVK, HECTD4, GABBR2, ALG3, CALM1, VIRMA, VCPIP1, NDUFC2, CYBA, U2AF1L4, MAPK10, DNAJB11, FGF12, RERE, ENSG00000272734, ENSG00000235549, AP000892.1, C4orf36, AC135050.3, ADAM15, TINF2, NCAPD2,
DYNLRB2, TNKS2-DT, AQR, PMS2P3, SCAMP4, TTF1, RFC1, SAP130, SERPINB8, NAA50, COL6A1, MYCBP2, UQCC5, AC027031.2, AGO3, ZNF433-AS1, RNU7-1, ELOVL7, SNORD12B, ABHD11, ZNF316, LIMA1, LINC01426, ENSG00000279472, CAVIN1,
ENSG00000248278, HNRNPK, REXO1, FAM162A, LIMS1-AS1, RIMS3, KCNJ4, VPS13B, EFTUD2, AC025580.3, SLC9A3-OT1, SHKBP1, PCBD2, ENSG00000276413, AC243547.2, CEP192, LINC00910, INSM2, PIGU, AL132642.1, KIF3B, PGAM5, ATOSB, FSBP, ENSG00000282413,
PLCL1, ACTN4, RAN, ENSG00000177738, ENSG00000229585, COPS7A, ENSG00000270343, PARP14, RAB9B, MRAP2, RNU6ATAC, GGN, ZMAT1, PKM, HGD, UBR1, CARMIL1, ANKRD42, RPLP0P2, PAN2, ELAVL4, APOBEC3F, MESTIT1, ASIC2, IRAK1,
CYP3A51P, LARP6, SUMF2, METTL18, HIGD2A, MFSD8, KCNJ2, NAMPT-AS1, C1QTNF12, PAX8, C1QTNF6, ENSG00000278952, CEP78, RHOBTB1, ST6GALNAC6, ENSG00000220378, MICA, RNU5F-2P, BECN1, ITPKB, ERVH48-1, MED31, SLC16A3, TPRG1, SIRT2,
APCDD1L-DT, RN7SL41P, WDR93, COX6A1, AC074050.2, ENSG00000224467, CAMK4, ENSG00000234336, PLEKHM1P1, NLRP1, MRPL24, CDC26, BEND3, ZNF654, ENSG00000256632, MRTFB, TP53, AC012409.4, NLGN2, COX7C, MYOCOS, UBA6, C16orf95-DT, CNOT8, TSPYL2,
PET117, ENSG00000148362, UPF3A, ANKMY1, HMGB1P36, ENSG00000267658, AL031663.3, ECSIT, FBXO5, NUDT9, BDH2, ABCA3, LINC02983, DOCK8, AL135787.1, ENSG00000267322, LOC105369558, ENSG00000267280, MBL1P, AL390254.1, MASTL, TRAPPC4, RN7SL738P, ASPSCR1, ENSG00000280571,
MAPRE3, LSS, GPR19, PITRM1, ITPR1, PJA1, ENSG00000254554, MIR5188, CASP2, DCUN1D3, CACNB1, USP11, PRKAR2B, ENSG00000230091, CEP152, ZNF436, AC068831.6, AC007029.1, NTAN1, TNFAIP3, TMEM217, PEX11G, FANCI, CYP27C1, MORN3,
TFR2, RPL39L, UNC50, ALPK1, CSGALNACT2-DT, PAF1, PPOX, GATA3-AS1, ENSG00000225938, ZBTB7C, LYPD6, MNX1, PPP2R5E, ENSG00000280365, FOXN3-AS1, SSH2, AL162171.1, SF3A1, RNF213-AS1, AMIGO1, NPHS1, EVA1C, TUBB4B, ADD2, RBFA,
SLC12A4, DDX19A-DT, LAMTOR2, ANKEF1, EPSTI1, ENSG00000257135, STRIP1, ENSG00000276991, SNRPA, ATG14, MIR760, ISCU, Y_RNA, ENSG00000280161, LINC02387, NOTCH2, AK3, LINC01354, SETD1A, CEP63, TMED7-TICAM2, ADAMTSL4, CAPN14, NNT, METAP2,
ENSG00000263917, ZNF385D-AS2, AC003101.2, RABGGTA, MDP1, NRCAM, RPL32, PPP3CA, MAFF, GLT8D2, PLEKHB1, UFC1, SRF, SUGP2, CAP1, USP3-AS1, MORC4, MFN2, TGS1, PAX2, SF3A2, ENSG00000244239, RPS11, SIRT7, RNU6-937P,
PTRH1, KIAA2013, CH25H, PSMC3IP, CYP2J2, SUPV3L1, GALNT18, ROCK1P1, BAZ1B, TEAD2, LOC100507053, PHC2, SCTR-AS1, SLC16A10, FHIP2B, CCDC122, RIOX1, ASCL1, ENSG00000266950, TMEM213, B4GAT1, SHCBP1, TMEM54, DIO2-AS1, PDZD2,
DCAF17, AC138466.1, CORO7-PAM16, MYZAP, ENSG00000283299, FBLN2, TDRD7, ENSG00000279114, MDM4, CRADD, LRRC42, ELF4, NAB2, MIR6771, AL139424.1, COL2A1, SCMH1, ENSG00000159247, POP5, FLJ38576, EXOSC10, SUCLG1, GRIP2, KAT2A, SEPTIN2,
ENKD1, LINC00517, ENGASE, MBNL3, PSMD9, ZNF613, ENSG00000231747, CLDN12, CENPE, LOC101929698, INHA, CCDC120, HNRNPA2B1, LETMD1, ENSG00000228323, EMC9, NAAA, FAM114A1, PLEKHN1, AF213884.3, PDCD10, MIR1538, ENSG00000258748, CROCCP2, DENND11,
REPIN1-AS1, SHOC1, LAMA2, SIRT6, ATRN, MIR4495, FBXL13, WNK4, UNC5C, KCNJ5, LPCAT1, PLEKHO1, AL139412.1, CEBPA, ENSG00000283352, CKLF, HDAC9, ZC3HC1, IRF2-DT, GUSBP5, MED10, FEN1, PPP1R16B, IL11RA, CRTC3-AS1,
CFAP221, LOC124900399, C20orf141, MTBP, ZNF235, PDIA5, POLR1F, ENSG00000225806, SESTD1, ZBTB39, BTF3, ENSG00000224614, NYAP2, SIRT5, FZD4, TAGLN2, ZNF175, CHST10, ENSG00000271361, CHD3, ACTA2, G2E3, MIR137HG, GRN, SNHG5,
AP004609.3, VDAC1, C1orf210, TMEM214, ENSG00000261313, RBM19, KPNB1-DT, ENSG00000253771, ENSG00000228236, GDE1, TRAV6, SRSF2, RBM25, PEF1, CTHRC1, SMYD4, PLLP, AMPD3, NIPAL4, KRTAP1-3, PFN1, TMEM230, SERTAD4, PPM1H, ENSG00000267530,
PACS1, APP, RPL18, TNC, ELP1, SLC16A1, GBP1, PRICKLE2, AL603840.1, CD27-AS1, HPN, TBC1D24, PARP11, OSBPL11, MAEL, TMTC4, SNRPD2, ESYT3, ENSG00000182621, TMEM222, DYNC2LI1, AL591167.1, BCYRN1, RNF43, ZDHHC12,
LOC105370777, ASXL1, MID2, ZC3HAV1, SLC25A12, SGTA, BMP8B, AC133919.2, SYTL4, APOM, AFG2A, SNORD95, ENSG00000256646, NBR1, FAM174A-DT, BIN3, PARD6G, ENSG00000230092, AC145207.2, TMC4, ZNF451, MTSS2, AP4E1, MIR570, PPIH,
NEU3, NPHP3-AS1, TRAF1, KBTBD6, AC005785.1, LAMP2, PABIR1, ALDH3A2, ALKBH5, ENSG00000234997, ARMH1, ERBB3, TNP1, HMBOX1, AGPAT1, OGFRL1, CCDC146, ACADL, BACC1, TANGO2, HTR3A, ENSG00000229204, KIAA0232, NOM1, H2AC9P,
TSC22D1-AS1, GFOD1, ENSG00000256083, ANKRD35, AC120498.9, RNU5E-6P, GOLGA2, ALX3, CD47, HOXC9, NCK2, HERPUD1, HCFC2, HPAT5, ENSG00000251161, LPGAT1-AS1, PABPC4, GAREM2, ENSG00000247735, AL139246.5, ENSG00000230641, RHBDF1, ELOVL4, NFYA, ZNF26,
AKIRIN2, CCDC74B, PPP1R8, LBHD1, ADAM20P1, ENSG00000226212, BICRAL, ESYT2, PSKH2, SCAP, TMEM11-DT, FNIP2, ENSG00000246596, RTEL1, TMEM134, LOC102723896, KIN, SDHA, C19orf12, RPSA, LINC00960, CCDC33, ZNF836, LIX1, ATP8B2,
ZNF541, UGGT2, ADRM1, ICA1, TDRKH-AS1, ENSG00000261202, LRATD2, KRTAP13-3, AC025437.4, HAS2, ACER1, PIGL, APBA3, KMT5AP2, ABL1, ENSG00000262302, PIWIL4-AS1, COPS8-DT, MYO9B, TSN, USE1, VCF2, OVCA2, MRPS27, CCSAP,
TTLL6, DGKH, PCBP1-AS1, CPLANE2, SALL4, ENSG00000226864, RN7SL521P, DUSP14, GPC6-AS1, ATP13A1, MMP17, BAX, ADAM11, H6PD, ENSG00000257512, IQCH, ENSG00000196826, SLC25A5, ACBD3, SLC24A1, ENSG00000279257, ENSG00000231196, ENSG00000279491, DR1, TGFB2,
BIK, PGAP2, ITSN1, C16orf95, ARRDC1, DCBLD2, RDH10, NREP, PPP1R35, LOC105379109, WDR45B, RPL23, COQ4, ENSG00000262660, PTPRG-AS1, CIMIP5, C19orf38, RENBP, H1-2, MIR3143, FNTB, ENSG00000270136, TTC14-DT, ENSG00000251396, CD300LG,
NFKBID, EIF2AK1, NHEJ1, PEX7, UFSP2, PMCH, ATP5IF1, WARS1, GCC2-AS1, RN7SL326P, WIPF1-AS1, POLR2G, AL732314.6, SLC9A5, AC005618.1, SLC35H1, FBXL16, MIR149, KLF10, INTS9, PRCP, ENSG00000228750, ENSG00000228404, BOK, LRRC49,
RPL27A, AC021422.1, MIR4295, MTERF1, AL445307.1, KCTD2, KRT8, PGAP1, ENSG00000223612, FAM174C, SNORD38A, C9orf163, AC007493.2, TNNT1, VPS16, CINP, U2SURP-AS1, PROM2, CXCL6, USP14, DENND3, AC090948.2, PALMD, INPP1, SPHK2,
NTF4, C21orf58, MRPL3, IKZF2, RAI14, ARMC9, ACOX2, MOB3C, GTPBP8, AC012456.2, GTF2F1, PIR, FBN1, SLC5A6, MYO1A, GLUD1P2, DOT1L, ENSG00000279753, PJVK, ENSG00000255159, KCNK3, ENSG00000272145, ENSG00000253217, AKIP1, ATP1A1-AS1,
MAPK7, VDR, ZNF791, GFRA1, TCTN2, CLIC4, EZR, RNASEH2A, ENSG00000224897, AL353651.1, RHBDD3, PITPNA-AS1, RPTOR, TTC21B, PSMF1, HOXC4, HARS2, SNAI2, H2AC15, AC128709.1, AC010761.2, ENSG00000267852, ENSG00000247317, SLC44A2, DNAAF8,
IDO1, C2-AS1, COXFA4L3, LINC01572, ZFAND2B, ENSG00000124224, MED6, QRFP, HELZ2, UGP2, NCAM2, IFI16, SNORA48, SERPINA1, TOLLIP-DT, AL157904.1, SNORD84, TNFAIP2, ASCC1, AC026780.1, NRIP3-DT, ENSG00000257921, ACSF2, LIN7B, PABIR3,
USP8, PCYOX1, FAM13A, SDC4, RNU6-616P, ENO1, ENSG00000271707, ADAMTS18, SNX29, H4C16, PPP1R1A, HLA-A, ENSG00000263146, EPHB3, FAAP100, ENSG00000254779, INTS6, RHPN2, KRT8P12, NEBL, CIPC, SIM1, UHRF2, NDRG2, SPPL2B,
ZNF320, C8orf88, EXOC3L1, ENSG00000223559, CPB2-AS1, NPRL2, RETREG2, AC068473.5, ADNP, TMED9, BMP5, NOL10, PMS2CL, ENSG00000254762, EHD2, FHIP1B, ENSG00000232528, LY6G5C, RNU6-800P, IRF6, SCAMP2, CYB561A3, LINC01270, SLIT1, MYOCD,
ENSG00000258774, DNA2, LOC101929408, FADD, CDAN1, RCAN2, ENSG00000232298, AEBP2, AC093248.1, HS2ST1, SURF4, PYURF, RNF114, SACK1A, HELB, SNRPG, MAST4, TLE5, RPL36AP21, ENSG00000259750, ENSG00000240759, SMURF1, NIFK-AS1, HIPK3, TRADD,
SPNS1, RAB4A, KLF3, RN7SKP192, CABP1, DLG2, DENND2B, AC092675.2, TTBK2, IFT20, WDR83OS, PHF20, PPP2R5A, SEC24C, ENSG00000258691, MANCR, PDCL, ABTB1, DNAJC21, CDKL5, KLHL9, VPS29, WNT6, DNAJC13, LOC107985101,
P4HA1, AC100872.2, SCAANT1, ENSG00000254699, TTPA, SMIM30, SCGB3A2, ENSG00000281039, PRR5L, TGFB3, PPP6R2, AL365436.2, QDPR, CYP1A1, GAD1, ENSG00000269139, METTL13, ARL1, ENSG00000236347, AC006483.2, XTBD1, ENSG00000248351, MICAL2, MTIF2, LBX2,
XRCC2, NFIX, CDK6-AS1, IMMP1L, IDH3A, ZNF600, HNRNPUL1, ENSG00000272677, MPV17L2, NUDT7, TSPAN32, STK11IP, MIR4530, RAB14, ENSG00000229652, LINC02772, ZBED8L, INSYN1, ENSG00000257599, COX7B, R3HDM2-DT, RPL31, ENSG00000245694, ENSG00000228043, COL18A1,
ENSG00000230185, EXOSC9, HERC5, RN7SKP92, PELI3, RRM2B, AC243585.2, YAF2, CYB561D1, H2AC8, REST, SIM2, CYCS, STARD5, RASSF3-AS1, ANGPTL4, ZNF608, KRT27, SENP5, AP001267.4, TMCC1-DT, C17orf67, RBM12B, CMTM7, DIP2C,
TAFA5, VAX2, LATS1, NPHP3, TNKS2, CFAP61, TM4SF1, AL161937.1, AC026770.1, PDCD6IPP2, AGTR1, ENSG00000228265, TBC1D14, CSNK1A1, NOXA1, TBC1D23, ATG9A, ENSG00000273571, ENSG00000280890, ARF4, SRRD, SDC1, TEDC1, ANKRD36C, CDC7,
RABGAP1L, DAGLA, CRACR2B, CCNT1, YWHAQ, R3HCC1, CHD9NB, ACSM3, H4C8, ENSG00000269580, TREX1, ENSG00000279799, AC004854.2, CEBPB-AS1, COX20, KLHDC1, MIS18BP1, NUP93-DT, ZBED1, SSR2, ENSG00000255104, IGHEP1, NECTIN2, SSR1, KCTD17,
ERC1, PPP1R26, LOC105371062, KIAA1328, CFAP54, DLG1, ENSG00000272662, SYBU, UBA5, PATZ1, HYAL1, AKT1S1, PCSK4, TRAM2, FRA10AC1, ANKRD11-AS2, PTMA, CD81-AS1, ENSG00000231711, ENSG00000253528, PTPN13, RNF216P1, ENSG00000259595, AC129510.1, RNU4-2,
DONSON, SRP72P2, FUNDC1, LIG4, SDHAP4, SLC44A3, GSDMD, ZNF23, ENSG00000261431, AC027763.2, RN7SL51P, SAE1, BCKDHA, MIR4634, SDE2, KDM5A, ZNF256, SLC7A6OS, Z97192.1, TWSG1-DT, NEURL1-AS1, AL356019.1, TRBV30, HM13, ENSG00000214439,
MZT2A, MRPS7, IMP3, SLC2A6, APLN, ENSG00000232848, RAC1, SEC23A-AS1, SMARCD3, ENSG00000249740, MEF2C, BBS4, EIF4B, TTC39C, PHLDA1, SFMBT1, RNU6-883P, DNMT1, DISP2, TMEM143, HAND2-AS1, ARF1, PRODHLP, GCNT2P1, ENSG00000225511,
PTCD1, PGBD5, CPQ, PSMD11, AL158835.2, DEAF1, GPR183, MRPL38, CLVS1, CDPF1, BSG, ENSG00000230593, NOPCHAP1, AC007686.2, IRF1, TUBGCP2, PKD1L2, FAM135A, ENSG00000272710, SULF1, COA4, ESS2, CRACR2A, COQ8B, LOC105378482,
ZFHX2, TMEM18, FAT4, TARS2, SYP, SNX1, PTGES2, GDF15, TSLIG3B, BCAT2, PARP15, ZNF594-DT, DISC1, PPP1R37, DNAJC24, CNOT10, ITGB3, FOXK2, SH3KBP1, TNPO3, AC068389.2, CCDC47, MSH2, MDGA1, POLR2J2,
SYNJ2, PLPP1, MIR1225, NOL6, MREG, SLC71A3P, GKAP1, UBE2C, TBX15, AL031772.1, ZMYM1, KRT8P22, NFIB, GGPS1, ANGPTL2, SLC25A23, ENSG00000277142, SF3B4, TIPRL, ENSG00000241690, ENSG00000235060, RBPMS2, BCL3, RAET1K, SLC66A1LP,
AC145285.6, ENSG00000282907, SAP18, SLC30A6-DT, ZCCHC4, ACAA1, THAP9-AS1, SRPRB, ARL10, DNAJA2-DT, KDM4B, SAFB2, TMEM169, COPS4, AC073957.1, UGDH, METTL14-DT, CHMP4B, PACRGL, SLC25A38, C2CD2, UBA52, RPL7AP60, XKR6, UBE2E3,
TMEM186, DUSP1, ENSG00000259269, BFAR, CCDC68, PRKAA2, BBC3, AC005972.1, TIGD1, HOTAIR, PITX1, ASAP2, RAB28, TAF3, ENSG00000259788, ENSG00000267519, ATG7, SERINC4, TTLL5, RIOK1, EEF1A2, CCDC121, RNVU1-2, ENSG00000271855, ENSG00000257718
